autosomal dominant cerebral arteriopathy with subcortical infarcts and leukoencephalopathy 1
Caenorhabditis elegans, Alliance of Genome Resources disease annotations

A CADASIL characterized by migraine, strokes, and white matter lesions that has material basis in heterozygous mutation in the NOTCH3 gene on chromosome 19p13.

Identifier: DOID:0111035
Synonyms: autosomal dominant cerebral arteriopathy with subcortical infarcts and leukoencephalopathy type 1; CADASIL 1; CADASIL1; cerebral arteriopathy with subcortical infarcts and leukoencephalopathy 1; hereditary dementia, multi-infarct type
Parent terms: is a autosomal dominant disease; is a CADASIL
Evidence codes: IEA electronic annotation

Associated genes (2):
- lin-12 (lin-12/Notch intracellular domain): implicated via orthology, IEA based on NOTCH3 (Hsa), Notch3 (Mmu), Notch3 (Rno)
- glp-1 (glp-1/Notch intracellular domain): implicated via orthology, IEA based on Notch3 (Mmu), Notch3 (Rno)
